# KYAE-1

Organism: Homo sapiens
Source: Harmonizome dataset COSMIC Cell Line Gene Mutation Profiles
Set type: cell line
Association: gene-cell line associations by mutation of gene in cell line
Measurement: gene mutation by data aggregation

cell line derived from -666 (Catalogue of Somatic Mutations In Cancer)

Genes (652):
PCDH17, RAB11FIP4, HBB, IL2RG, SHC1, FHOD3, DDX56, MARK2, MUC6, ARL16, KIR3DL1, ALPK3, F11R, TIMM23, CD3E, NRIP3, MIS18A, TBX3, HYAL3, UNC79, ADHFE1, TMEM63C, LSM14B, NEUROD4, C2CD3,
YTHDC2, KCNJ12, ABCB11, XYLT1, USP15, PIK3C2A, GSE1, COX15, CEP192, ZNF730, ZNF837, ATF4, DDI1, CIT, GNAS, CDH12, RETSAT, DCC, CDHR4, CFAP43, RACGAP1, DNAH10, PPP2CB, OR13J1, ZBP1,
ATAD3B, SCYL2, OS9, GLYR1, FUT5, MYCBPAP, KAT6A, PPM1D, CRIM1, APPL1, KBTBD12, MROH2A, TRIP11, CFHR5, TMCC2, MUC4, LRRC63, EPB41L1, KCNH3, CARMIL3, DIPK1A, CDC27, MTX2, IL36G, IGDCC3,
VTN, OR10G6, FRG2C, ZFHX4, FAM182A, SLC6A19, TLL2, SLC4A7, FEM1C, SLC16A6, SLC36A2, TMTC2, CHRM1, CHPT1, TUBB8, SPATA7, CELSR1, CACNA1E, DNAH9, TIGD5, SLC30A6, GIMAP8, EIF4G1, FNDC9, ZC2HC1C,
TRIM36, DST, ATP6V1C1, CPS1, SUCNR1, CSMD1, AREL1, RAD18, CRACD, SPATA31D4, OR4N2, GOLGA2, TMC5, UBR3, TSPYL5, OAS2, PCDHGA1, SLC26A5, CARS2, TTC9C, SRRM2, KRT27, HNF4G, LRRK2, SMC1B,
COL4A6, ROS1, PFDN1, STX1B, RTN4, PXDN, MTSS2, KLHL33, L3MBTL4, RFWD3, KHDC1, ELOVL4, ALDH8A1, ADGRG6, MMP12, ZNF28, LIM2, DGKB, DIAPH2, CIITA, POFUT1, METTL22, CMKLR1, KCNN2, SLCO6A1,
IL17C, IL10RA, CR1, VAV2, GDA, EML5, CALU, HSP90AB1, IL18R1, REST, UTS2, LMBRD1, FSTL1, HPSE2, BMP10, EP300, CC2D2A, PAX9, OASL, SNED1, MAP3K19, AMER1, LY9, ZNF835, COL14A1,
IGFN1, NGF, ANKRD20A4P, FGD6, NRBP2, CARM1, SACS, TENT4B, LDB1, TAS1R3, VWDE, ARHGAP29, KRTAP9-1, UTRN, PSG2, KANK1, OTX2, CAPN9, OBSCN, BFSP1, CHD1L, KRT37, PKHD1L1, PPP2R2C, POC1B,
RANBP9, MYO3A, MRPS14, ADD1, CAPN7, CSMD3, ZFYVE19, PSMD1, STAC, PCDHB6, NME1-NME2, ZNF333, OR12D2, FERMT3, MYLK3, MYOG, COLEC10, L3MBTL1, CRHR2, SNX9, PPP4R2, MYO15A, MRPL45, SCN11A, MYO5A,
WDR19, FBXO47, HYDIN, ZNF83, ATP13A5, DLGAP1, ANO4, NBEAL2, RYR3, TRPS1, CSE1L, LOXHD1, MYH8, GSK3B, OR51I2, EFNB2, SLC48A1, SORL1, SEMA6D, CARD8, PASD1, FGF10, OR6K6, OR4K2, LRRCC1,
TP53, PRKN, SLC12A1, KATNAL2, PLBD2, SLCO3A1, COL22A1, ABCB8, B3GALT5, STXBP1, OR52E6, CES2, SAFB2, NUDT16L1, KSR2, WDR59, SPATA31D1, TADA2A, ARHGAP35, GRIP2, DNAH8, HLX, SYNE3, HEATR5B, ITIH1,
FMOD, ZMPSTE24, ZFYVE9, SEMA5A, ZNF274, XIRP2, SGK2, DDX41, MKI67, WDFY4, RAD51D, ITGB4, PAQR5, PSG1, SLFN12L, ZNF280A, OR5L1, SNW1, MUC17, GALNT8, CTPS1, SPG11, PPP4R1, ZNF492, KRT16,
MC1R, GTF3C3, SLCO4C1, WSB1, DLST, MYO9B, MACF1, SLC5A8, SLITRK3, RREB1, TMEM186, EFHB, TRIM16L, SCN1A, SP110, ICE1, KRTAP1-3, NKX2-1, PIGQ, H1-4, TXNRD1, DHRS9, SCFD2, CCDC86, NPAS3,
GRM3, RPL22, OR4C13, GPR158, DHDH, CASS4, COL10A1, GABRA2, CLCN1, CTNND2, RGS2, JPH2, AGBL3, FBXO11, TSLP, KLHL32, PRH2, FMO3, KRT10, CSF1R, KHDC1L, THY1, HECW1, MARF1, CLPTM1L,
MROH2B, SPAG17, CBX2, PC, ECM2, CIMAP1B, TIAM1, POLE3, PDE4DIP, POU2AF1, SH3PXD2A, ZNF140, CDH17, GGN, FRMPD1, MTTP, LAMA2, PALB2, TRIM66, ADGB, NDST2, DIS3L2, DPEP1, KIAA1549, BAX,
NRXN2, CMYA5, PTPRK, SHQ1, DPEP2, SLC7A7, ZNF318, PRB2, GOLGA3, FBN3, TXNL1, CNTN5, CFAP46, FAM135A, ALX1, TRIM41, PARP4, PCLO, GNE, NADK, OR6K3, ELFN1, PLCG1, ZSCAN1, SEMG1,
ALOX12, PRB3, TLN2, MKX, IFT140, ARID5B, ARHGEF11, UNC13D, RND1, CP, RRP1, PLEKHG4B, LRRIQ1, PTDSS1, DRG1, ENPEP, GSTM4, CD5L, MUC19, TRPM1, STARD3, TAX1BP1, OR2T6, TMT1B, ERC2,
RELB, TRIO, HNRNPAB, TRPV1, KDM4B, SHANK3, ZNF320, UBR4, SERAC1, TUBGCP5, NBPF10, ENOX2, C2CD2L, DNAH7, TMTC1, TTC14, KLF10, EIF2B2, GREB1, RBM28, RP1L1, CLASP2, FBN2, FAM110B, GLUD2,
FERD3L, DNAAF11, RABGGTA, HOXC13, KLHL38, RXFP3, ERICH1, MATN4, CRTC2, CRYGN, SYT9, IFI27L2, PTPN14, SYNM, OLFM1, SVOPL, COL9A1, TAS2R14, WWP1, SDK2, TRAPPC12, NCOR2, STXBP5L, VEGFC, ZNF304,
TMEM92, HLA-C, FSCB, AP4B1, DLC1, RHAG, ABCA5, ADCY3, FAM90A20, MYCBP2, PLPP4, ABHD2, DKK2, AFF3, DNAH14, CASP14, NCAM1, DGAT1, SLC22A6, RAPGEFL1, ATP5IF1, TCF21, TTN, FXR1, ADGRF4,
SLC6A18, SLC16A5, TYW5, VN2R1P, ALPL, RPIA, ITGA11, ANKRD36C, ZNF410, DLGAP4, FLG, CCDC144A, SETD1B, ARL13B, DAPK3, UROS, ZNF117, MORC2, MIB2, FATE1, BSG, RGS22, SSTR4, DLG5, WDR87,
CBX3, KIF20A, SMU1, RBM34, COL6A3, KRT33A, ADPRH, DPPA2, SEC16A, ARFGEF1, LAMA1, MCMDC2, ZMYM1, INCENP, STAB1, TBCD, RGMA, H2BC6, HMCN1, NTRK3, BLTP1, SYTL3, GRK7, XIAP, EFCAB3,
HSD17B1, TMPRSS7, SLC22A12, CACNA1B, IFIH1, PATJ, NME2, KIAA1210, EHD4, PCSK1, NME2P1, ZNFX1, GOLGA8H, ZNF627, IQCF2, OR51J1, TMEM161B, TRAF3IP3, OR5M9, TEX10, MYH6, FYN, PLEKHA6, MYBPC1, PHACTR1,
COMMD4, OR1B1, ATP10B, HS3ST4, HOMER1, VWF, P2RX4, MAP7D1, CCT4, LIMA1, PCNT, SLC22A25, PELP1, ARC, IRAK1, CCNT1, PICALM, SMC4, LMTK2, OR8J1, SSH1, SYNE1, STON1-GTF2A1L, NAV1, TMED2,
ZBTB33, TMEM119, VEZT, ANKFY1, KRTAP19-4, SYNE2, DNASE1L2, DNAH5, CCDC33, DCAF4L2, CTCFL, PCDH15, SP8, TMPRSS4, LRP1B, WDR6, IL12A, TNK1, MCM7, ANKRD13C, PTGER1, HDAC4, APBA1, VTCN1, NUDT18,
COL5A1, SCN2A, HESX1, ZNF454, FHIP1B, SCAPER, ZNHIT6, ZNF24, PALM2AKAP2, CLK2, DNAH3, ASPM, CHST9, PLCE1, ZC3H10, KMT2C, HSPG2, CHRNA2, SLC35E3, PRSS3, TNXB, BSN, DSC2, CCDC88C, PRKG1,
DNER, TBC1D9B
